# GOBP_CELLULAR_RESPONSE_TO_OXYGEN_LEVELS

Organism: Mus musculus
Source: MSigDB 2026.2.Mm, GO biological process

cellular response to oxygen levels

Members (212):
Fndc1, Atp6v0a2, Gnb1, Bnip3l, Cited2, Jun, Mir499, Mgarp, Acvr2a, Mir199a-1, Mir31, Hyou1, Mir327, Epas1, Tmbim6, Suv39h2, Map3k7, Acaa2, Prkce, Pdk3, Mtor, Ccdc115, Aqp1, Bnip3, Ajuba,
Ddah1, Eno1, Stc1, Cpeb2, Slc1a2, Drd1, Npepps, Egln2, Mir379, Dnmt3a, Mir106a, Ddr2, Hif1a, Ndnf, Kcnk3, Ptpn1, Zfas1, Inhba, Clca1, Mir199a-2, Mapk8, Mir214, Nkx3-1, Mir150, B3gat1,
Twist1, Atg7, Vasn, Mir17, Vhl, Cbl, Atp6v1g1, Pink1, Pdk1, Pdcd10, Lpar1, Ppard, Rgcc, Cflar, Rora, Tsc1, Aqp3, Sdhd, Sirt1, Hilpda, Ndufa4l2, Atf4, Adam8, Fas, Mir668,
Fam162a, Slc8a3, Cav1, Adrb2, Suv39h1, Cysltr1, Trp53, Rwdd3, Mdm4, Usp19, Sfrp1, Mir21a, Myod1, Casr, Slc29a1, Lcn2, Ucn3, Map2k1, Pgk1, Ak4, Mdm2, Ep300, Cr1l, Mir146, Zfp36l1,
Becn1, Rock2, Bcl2, Sirt4, Trem2, Atp6ap1, Lmna, Cybb, Mstn, Hp1bp3, Mir223, Dram1, Mir20b, Nfe2l2, Ngb, Scn2a, Stub1, Pik3cb, Egln1, Tmem199, Mt3, Tigar, Atp6v1a, P4hb, Egln3,
Mir207, Pin1, Ndufs4, Daxx, Dnm1l, Mir221, Gata6, Edn1, Epha4, Myc, Mir15b, Pick1, Pck1, Vegfa, Grm5, Cpeb4, Ptgs2, Mir491, Atp6v0d1, Chchd2, E2f1, Nol3, Nop53, Ero1a, Oprd1,
Ado, Eif4ebp1, Angpt4, Hsp90aa1, Rptor, Kcnk2, Fos, Ogt, Mir199b, Slc9a1, Hif3a, Prkaa1, Kcnd2, Slc2a4, S100b, Stat3, Cbs, Pin1rt1, Notch1, Fabp1, Ccna2, Mir204, Mlst8, Commd1, Mir142,
Atf2, Pparg, Sirt2, Ubqln1, Bbc3, Pten, Akt1, Fmn2, Jund, Ndp, Tgfb1, Car3, Ccnb1, Mir222, Tert, Nono, Ndrg1, Foxo1, Drd2, Tbl2, Endog, Cpeb1, Ireb2, Ccnd1, Rtn4,
Kdm6a, Eef2k, Polr2a, Ndufs2, Stc2, Gngt1, Vldlr, Higd1a, Ptgis, Bad, Nox1, Pou4f2

Exact source: GO:0071453
